Gene list: TSC13
Organism: Saccharomyces cerevisiae
Source: YeastEnrichr library PPI Hubs BioGRID 2018
Set type: interaction partners of the named gene

Genes (52):
ALG1, AVT4, BFR1, BSD2, COS8, CSG2, CTR3, ELO1, ELO2, ELO3, EMP24, ERG25, ERP4, ERV29, FAS1, FRS1, FRT1, GAS2, GAS3, GCN1, GMC1, GPI8, GSF2, GTT1, HSP60,
IFA38, KAP104, LAC1, NSG1, NVJ1, OST1, OST4, PBY1, PHO86, PMT7, SAM2, SND3, SPC1, SRP102, SSB1, STE24, TAT1, TSC13, TUB1, VMA16, YCX1, YDC1, YET1, YHR140W, YOL075C,
YOP1, YPL264C
